# fatty acid catabolic process

Organism: Bos taurus
Source: Gene Ontology annotations
Aspect: biological process
Evidence codes: IBA biological aspect of ancestor; IEA electronic annotation; ISS sequence or structural similarity

The chemical reactions and pathways resulting in the breakdown of a fatty acid, any of the aliphatic monocarboxylic acids that can be liberated by hydrolysis from naturally occurring fats and oils. Fatty acids are predominantly straight-chain acids of 4 to 24 carbon atoms, which may be saturated or unsaturated; branched fatty acids and hydroxy fatty acids also occur, and very long chain acids of over 30 carbons are found in waxes.

Genes annotated directly (6):
- DECR2 (2,4-dienoyl-CoA reductase 2): involved in, IEA
- ACOT8 (acyl-CoA thioesterase 8): involved in, IBA
- PCCB (propionyl-CoA carboxylase subunit beta): involved in, IEA
- ACOX1 (acyl-CoA oxidase 1): involved in, ISS
- FAAH (fatty acid amide hydrolase): involved in, IBA
- LPIN3 (lipin 3): involved in, IBA

Further genes annotated to more specific terms (52):
- ACAT1 (acetyl-CoA acetyltransferase 1)
- ECHS1 (enoyl-CoA hydratase, short chain 1)
- DECR1 (2,4-dienoyl-CoA reductase 1)
- PPARD (peroxisome proliferator activated receptor delta)
- ACADM (acyl-CoA dehydrogenase medium chain)
- ACAA2 (acetyl-CoA acyltransferase 2)
- HSD17B4 (hydroxysteroid 17-beta dehydrogenase 4)
- ABCD3 (ATP binding cassette subfamily D member 3)
- ACOX3 (acyl-CoA oxidase 3, pristanoyl)
- ETFA (electron transfer flavoprotein subunit alpha)
- ACADL (acyl-CoA dehydrogenase long chain)
- SCP2 (sterol carrier protein 2)
- MTLN (mitoregulin)
- EHHADH (enoyl-CoA hydratase and 3-hydroxyacyl CoA dehydrogenase)
- HSD17B10 (hydroxysteroid 17-beta dehydrogenase 10)
- ACADVL (acyl-CoA dehydrogenase very long chain)
- ACAD10 (acyl-CoA dehydrogenase family member 10)
- ECI1 (enoyl-CoA delta isomerase 1)
- LOC511425 (acyl-CoA dehydrogenase family, member 10)
- CPT1B (carnitine palmitoyltransferase 1B)
- ABCD1 (ATP binding cassette subfamily D member 1)
- ECHDC1 (ethylmalonyl-CoA decarboxylase 1)
- ABHD2 (abhydrolase domain containing 2, acylglycerol lipase)
- ACOX2 (acyl-CoA oxidase 2)
- HACL1 (2-hydroxyacyl-CoA lyase 1)
- HACL2 (2-hydroxyacyl-CoA lyase 2)
- ACADS (acyl-CoA dehydrogenase short chain)
- AIG1 (androgen induced 1)
- GLYATL2 (glycine-N-acyltransferase like 2)
- HADH (hydroxyacyl-CoA dehydrogenase)
- ABHD1 (abhydrolase domain containing 1)
- ECH1 (enoyl-CoA hydratase 1)
- GCDH (glutaryl-CoA dehydrogenase)
- ABCD2 (ATP binding cassette subfamily D member 2)
- A0ABI0NQ98
- LOC508916 (carboxylesterase 1-like)
- CROT (carnitine O-octanoyltransferase)
- CPT2 (carnitine palmitoyltransferase 2)
- SLC27A2 (solute carrier family 27 member 2)
- ETFB (electron transfer flavoprotein subunit beta)
- ECHDC2 (enoyl-CoA hydratase domain containing 2)
- ACOXL (acyl-CoA oxidase like)
- CPT1A (carnitine palmitoyltransferase 1A)
- CRAT (carnitine O-acetyltransferase)
- PHYH (phytanoyl-CoA 2-hydroxylase)
- ADIPOQ (adiponectin, C1Q and collagen domain containing)
- CPT1C (carnitine palmitoyltransferase 1C)
- HADHB (hydroxyacyl-CoA dehydrogenase trifunctional multienzyme complex subunit beta)
- A0A3Q1LS03
- ABHD3 (abhydrolase domain containing 3, phospholipase)
- HADHA (hydroxyacyl-CoA dehydrogenase trifunctional multienzyme complex subunit alpha)
- ABCD4 (ATP binding cassette subfamily D member 4)

Identifier: GO:0009062
Synonyms: fatty acid breakdown; fatty acid catabolism; fatty acid degradation
Parent terms: is a fatty acid metabolic process; is a lipid catabolic process; is a monocarboxylic acid catabolic process
Child terms with annotated genes: fatty acid alpha-oxidation (5); fatty acid beta-oxidation (41); short-chain fatty acid catabolic process (2); long-chain fatty acid catabolic process (3); very long-chain fatty acid catabolic process (5); medium-chain fatty acid catabolic process (5); monounsaturated fatty acid catabolic process (1)
